Organism: Homo sapiens
Source: Harmonizome dataset TISSUES Text-mining Tissue Protein Expression Evidence Scores (part 1 of 2)
Set type: tissue
Association: protein-tissue associations from automated text-mining of biomedical literature
Measurement: association by text-mining

Genes (5096):
DCX MYCN NUMB NES STAU1 NUMBL NOTCH1 RBFOX3 ENO2 GFAP NGF TH ASCL1 SYP PAX6 PARD6A NCAM1 MNX1 BDNF BHLHE23 RELN CALB2 GNS CNTROB MAP1B
NTF3 NEUROD1 PAFAH1B1 ZW10 OLIG2 SP8 PCNA LGALS4 CALB1 MAP2 RNF113A FGF2 NUMA1 PPP1R12A VIP NTS INSC CDH4 GLUL EMX1 PHOX2A ELAVL2 MECOM TRIM32 KLF10
GAD2 GDNF NEUROG2 ADCYAP1 KAT6B B3GAT1 EMX2 ENTPD2 CHAT CDC23 DYRK1A ISL1 SOX2 CCDC88A AFDN DBH VLDLR SAXO4 PPP4R2 GALR1 GAD1 RET SHH SOX1 METRN
ELAVL3 FOXG1 GALNT13 DPY19L1 ANLN GALNT9 HOXA9 RCVRN TP53 NPY NPS CPAP GSX2 SST EGFR POU4F2 PCDH17 DCTN1 OTX1 ELAVL4 PROKR2 DNM2 NDUFB11 CXCL12 PCDH9
PVALB PTCH1 LRP8 HOXB5 KLF7 ASPM ID1 EFNB3 CASP3 NTRK1 PLXNB2 ACHE FGF1 KCTD11 GALR2 NTN1 GMFB OTX2 PITPNM2 AKT1 CDK5 RASSF5 POU4F1 RDX PRAF2
TAC1 PNISR SOX3 PARD3 GALNT15 ALK NGFR CD177 NEFM DHCR24 GLB1 DNTT FUT4 MEIS2 CDH2 CNTLN ERBB4 L3MBTL1 SPC24 IGSF8 FN1 GAP43 ANAPC10 DKK3 CEP135
PARD3B TRIM71 NEO1 SAG CHGA PROX1 TAF6 CDH8 TFAP2B MELK ARTN PCDH10 ID2 NKAP EPS15L1 MYO6 CDH20 S100A6 NKX2-2 TRNAU1AP VIM EDN3 TRIM3 TSHZ1 CNTF
ZCCHC8 CMC2 TSR2 CD99 NPAT NOG FAM107A ADAM21 TBR1 MCM7 PPP3R1 DVL3 CNN1 AXIN2 ID3 BTG2 CDC27 CCND1 H3-7 TNFRSF19 H3-3B H3-3A EPHB3 TGFBR3 PHOX2B
VSX2 KIF23 GAL BAX DZIP1 CDKN1B MSN GALP NUP107 MECP2 PATZ1 EPHA4 CDK5RAP1 IGF1 CNTN5 DPYSL3 EDNRB CAMKK1 MEF2A PCDH18 HGFAC DES MAP4 ANOS1 RNF139
ELSPBP1 XRN2 PCDH19 SHC1 MARCKS LIMD1 MAPT ANAPC11 ACBD3 CCM2 RASSF1 HMX2 CDKN1A DLL1 FRMD7 AIF1 SHF MCM2 STAU2 CASZ1 HSBP1 LMX1A CREB1 MSX1 NCAN
EWSR1 INS PTEN DCLK1 HDAC2 BLOC1S2 DSCAM SMO CD9 IGF2 EPGN RNF7 NOTUM ONECUT2 TENT2 MIR17 RECQL5 FAT3 CD24 TSR1 CDH6 H1-4 CDK5RAP2 EZR EPHB1
HELZ BMI1 LAMB2 FGFR1 EPS15 POU6F2 APLP2 ADAM2 ZBTB14 PCNT SEMA4C TERT NR2C1 CEND1 BUB1 SNAP23 NKX6-2 PDSS2 ARHGEF25 SOX11 MAP7 CD44 DKK1 CDK2 B2M
DIAPH2 DISC1 CDC42 AJUBA PCDH8 B4GALNT1 FGF8 HPCAL1 EYA1 DIAPH1 CNTN2 STMN2 CASP8 PRG2 NRG1 ISX PITPNM1 LMLN BICD1 GABRA2 MYO1B ODC1 HOXB1 PCDH7 CXCL9
NTF4 TNR GJC1 BRD1 RTN4R KIDINS220 HOXD8 PPM1A PAX2 BCHE MPEG1 HOXD1 NDN EFNB2 PVR BYSL TF NEUROG1 ADAM10 SYNPR JAG1 TRIM44 FABP7 RABAC1 SLC6A2
NEFH NEUROD6 HDAC9 CDKN1C TP53BP2 RHEB TRIM15 WAPL POU2F2 TRIM10 BSX MYOC NEFL SOX10 CDS2 SPART H3C13 H3C14 H3C15 GLI1 AFP SPRR3 VAX1 BMP1 ID4
BCL2 DBX1 THY1 PDE8A WNT5A HOXC9 DKK2 STRADA PSEN1 SP3 PCDH1 THBS3 SIX3 TRIM26 AURKAIP1 SCRIB NCOA2 TOPBP1 TUBA1C PPT2 SPEN FOS BUB1B BTRC ITGA8
CUX2 NANOS2 CCNE1 BASP1 GRIA4 JUN GRIA1 CNR1 TACR1 ADCY2 CALM2 CALM1 CALM3 GRM1 BCL2L1 GRM5 SLC17A7 SYN1 GRIN2B IL1B GRIK1 SLC17A6 SLC6A1 GRIN2A PDYN
MTOR GABBR1 CASP9 CCK SRC PRNP SOD2 SLC1A3 MARCHF7 HSPA4 PENK SDF4 RAC1 RAC3 GRM2 TNF MAPK8 GJD2 DECR1 PARP1 HTT GRM4 STAT3 CHRNA4 SCN8A
GDF5 SLC1A2 ANXA5 OPRM1 MMP2 GNRH1 PTN DRD2 FOSB SLC18A3 CALCA GPHN MGMT MAPK3 EGR1 TNFSF10 PTPRZ1 AIFM1 SEMA3A IL6 NRTN PPP1R1B CRH SLC32A1 EIF2AK3
MGAM DNAH8 TGFB1 CAMK2G SLC17A8 BSN GRM7 CDK4 GRIA2 TNC GSK3B APP TAP1 PROM1 SCN3A MMP9 HTR1A TRPV1 NFKBIA GRIN2C PTGS2 HIF1A HCN1 NRP1 EIF4G2
ATM GRIN2D BECN1 CA4 VEGFA GJA1 FASLG L1CAM ESR1 RPS6KB1 MET P2RX7 CAT BACE1 NPR1 NRGN HTR3A TGFB2 TACR3 CARD17P BIRC5 PRKDC GUCY2C MAOB H2AX
HSP90AA1 POMC KCNK9 KCNA1 SERPINE2 PRKN SLC18A2 CRYAB CDKN2A HCN2 ATG5 P2RY2 DNMT3B APOE PLAU HMOX1 XIAP GPR162 CBLN1 PTPN11 TOP1 BCL2L11 GLS KCNC1 GRIN1
RICTOR AQP4 NF2 GLS2 P2RX2 FYN TMTC1 SEMA3F TSPO DIABLO PTF1A RTN4 ASIC1 GRP LRRK2 GRIA3 TUBA1A DDC TPH1 LGI1 SYT1 LDLR TYRO3 GALC RHO
PICK1 CA13 MDK OPN4 PLXNA4 NRCAM LRRC4 DAG1 NOS1 PNMT MBP P2RX1 TRPA1 NOTCH2 NOTCH2NLA PTPRD PTPN12 ZHX2 CTSB MDM2 ADORA1 NF1 TRPC3 NLGN2 DRD1
LGALS1 GRM6 CSTB TRH VSX1 KCNMA1 PFDN1 PLXNA1 CASP7 FAAH TARDBP EN1 KNG1 CAST ITPR1 IGKV1-17 ERBB2 SLC1A6 PPARG SRSF1 P2RX3 PANX1 SCN2A MAG ROBO2
SCG2 RFX1 MIR21 RBM10 CDK1 LHX3 NRP2 SARS1 FBXO17 GRB2 EFNA3 RGS7 IFNB1 ABCG2 INA CACNA1A BCS1L ATG7 CEP162 IL1A ATOH1 TNS1 CXCR4 MAPK14 HGF
FEZF2 PDE10A PDGFB GNB5 CTSS IDH1 HCN4 ATF3 CABP5 TIMP2 ADAM17 STAT1 SMN2 CAMK4 SCGN CAMK2B GAPDH DMD HOMER1 DLX1 ATP2B2 HPCA AMPH TAT KCNA2
ACTB CPLX1 TSC2 CSAD HRH1 NELL2 MBTPS1 ACTG1 SPAST ULK1 E2F4 SEBOX PDGFRB SCN10A NFKBIZ JAK2 NSF BCL11B HCRT ITPR3 NT5E CA1 TIMP1 PLA2G1B KCNJ12
SYT2 NEUROD4 PTPA THBS1 CBLN2 PPP1R9B PORCN FOXN4 ATF4 DAO CTBP2 FGFR2 TP53TG5 SLC8A1 PTBP1 PITX3 IFNA1 GDF15 NGB YEATS4 CASP6 DSCAML1 ABCC3 CDC25C TRPM1
PSPN SRR GLUD2 CHEK1 DLG4 P2RY6 SEMA3E SACS SEMA6B TXLNA SEMA6A S100B GYPE SRPX2 ESR2 COX8A SQSTM1 SNAP25 SLC1A7 NR3C1 APAF1 REST RYR1 CXCL8 TAMALIN
PEA15 RGS7BP HSPA8 MAOA PLG BARHL1 ICAM1 FUS ITGAV KARS1 KCNQ2 ASTN1 BIRC2 SLC2A1 SIRT2 CNTFR CHRM4 P2RX4 NKX2-1 KCNJ10 FLT1 MIR184 ATP10B KCNA6 GPX1
ABCB1 NYX MMP1 XRCC6 ATOH7 EIF4EBP1 CAV1 CEP350 TOR1A SUCLG2 SMN1 ZNF320 GTF3C5 KCNA4 CD4 GRID2 PLXND1 F2R C9orf72 CABP1 TRPV4 ABAT IL13 PLXNA3 CCL2
ING4 GNA15 CORT CDK6 DLG1 ISL2 GNA11 UNC5C ANK3 PPARA P2RY1 CNTN6 CCNB1 NPC1 GCDH GPR179 MC4R MRAP FGF9 LINGO1 HMOX2 CNGA3 CCKBR KCNJ2 TGIF2LX
CALR SV2B MMP3 ARC BHLHE22 ATXN3 LHX6 IGF1R ADORA2A CRHR1 DDIT3 SOD1 HES5 FOXP2 CRX ANK1 VCAN PCDH11Y KCNC4 PCP2 TRPC1 SNCB HRAS TFRC CCR5
CRMP1 PCDH11X MIR145 KAT5 SLC6A4 BIRC3 MAP1A SORT1 SLC1A1 CA2 EPHA5 RLBP1 PDCD4 CA9 STIP1 PPIF CDNF RHOB NR2C2 GCLC ABCC1 DBN1 SLC24A1 EFNA5 CBLN4
PDE4A ZIC1 ALS2 MEF2D ARPP21 GRIK4 WNT2 NDRG1 SPARC ADGRB1 CSF2 LAMA4 CRYGD CNGA2 ERN1 CELSR3 DLX5 SDC3 GPX4 TUBG1 MANF VAPA KCNC2 RB1 NFE2L2
LHX1 GJB2 TMEM14A PLAT LDB2 DPYSL2 GNAQ ADNP TFPI2 RS1 KIF5B IDO1 RGS11 SLC35D3 EGFLAM SCN1A CHGB PLA2G4A NR4A2 PRKD2 ATXN2 NPC2 ROBO3 PHGDH LRRFIP1
TRPV2 NTRK2 PITX1 P2RY14 KCNK2 ARPP19 PRIMA1 GHRH MAPK9 KCNJ4 F2RL1 EEF2K PSAP ADM DPYSL5 MAP1LC3B KCNJ9 CNOT2 ERBB3 HMGB1 CAPN15 SMUG1 ATF5 MCRIP2 CNGA4
TARP NFASC MAP3K11 BAD RSL1D1 CNP GLRA3 RGS9BP EBF1 STX1A SEMA3B CHRM2 CBLN3 MIR137 PLEK SIM1 CHRM3 MIR221 CCNK NMB PTPN3 SIRT1 BMP4 GPX5 GABRD
CACNA1F KCNAB1 UTS2 SLC16A7 GUCY2D TRPC7 SP1 BCAN STXBP1 GSTA2 DPP6 EN2 ANXA2 ALB PSENEN IARS1 RECK KCNJ11 GJB1 OLIG1 PDGFRA RBL2 EIF2S1 ATXN1 PIK3CA
RORB GUCY1A1 SYF2 PNOC AR CRK GCH1 SIM2 TRPC4 ASIC2 MAGED4B MAGED4 AGRP CXCL10 ARRB1 KCNN3 MYEF2 KCNK10 CHI3L2 ST8SIA3 RAP2B XRCC2 FURIN SAR1A GHRL
FMR1 RAB1B MGAT3 PHLPP1 PTPRB CLU ARF3 ATL1 GPR132 AVP PLK1 PXN DNAAF10 LHX8 SPOCK3 PARP2 DDX20 GSTA4 HPD NLGN1 CNGB1 NAIP CLN3 STX4 LIFR
CUL9 CLN6 MT3 PLK2 YWHAH HOXD10 CARD6 RPS6 SPTAN1 SOX14 MGLL MUC5B KIRREL2 ADAM23 CTSL LMX1B P2RY11 PPAN-P2RY11 FOSL1 EFNA1 ANO2 CXADR AEBP1 KIF17 CDK20
EDA DGKB NTM ANO1 GSTA3 FPR1 ZDHHC17 HOMER2 RCOR1 GSTA1 CPE PLD2 FTH1 REXO2 CTSD FOXP1 FTL NETO1 IGHMBP2 PDE1C SPAG1 DST SETDB1 RORA FXN
HLA-B OLIG3 SNCA SLC17A5 CTF1 CACNA1B SATB2 TRPM8 SIGMAR1 CAMKK2 NRN1 PRND ADCY3 DCC DAD1 SC5D ROBO1 PI15 FIG4 DLG3 DAGLA LHX4 FOCAD LHX5 NRL
PNMA2 RAD51 NPTX1 CSN3 GEMIN4 CLN5 PHF1 HSF1 CACNA1H CUX1 SV2C EBF2 TECTA DRAXIN RPGR GPR6 GRN UBE3A AXL TNFRSF1A SHANK1 PMP22 SV2A ARF4 RBPJ
SLC8A2 CDK7 IFIT1 NEUROD2 GFRA1 TACR2 MT2A EPHB2 COL16A1 SEC23IP CDH19 ACP3 GCG GPR17 E2F1 SPTBN4 LSAMP MAP3K12 LHX2 DAP3 ALPP KCNJ14 AKT3 SEMA3G CCKAR
GUCY1B1 HHAT SCN9A PARK7 CREBBP TRPM5 TXN MPZ MYBPC1 NLGN3 BARHL2 SHANK2 SHC3 GEMIN5 UBQLN2 LMNB1 CAV2 SFN NCS1 CTSC PINK1 SLC4A10 ILK PSMC6 PDE2A
LMTK1 SNCAIP CASP2 CHMP2B SPHK1 OMG POU4F3 GEMIN6 BFAR PAK1 SNCG XBP1 MYO5A CA3 AGER ARHGAP21 SCN1B ST6GAL1 CAPS2 GRM8 SLC7A11 VEZF1 COX5A POU3F2 BAG2
SLC38A1 PRL HTR5A ZNF423 EEA1 CSPG4 OSM ABCC8 CA14 KCNQ3 SIRPA DSE BSCL2 RGS6 SYNM PANX2 HTRA2 IFIT2 BCAR1 ASIC3 ST6GAL2 PCLO SKOR2 ARRB2 SKP2
GEMIN7 VAMP2 AGTPBP1 SLC30A3 ATCAY LIN7A PAM ADA IL1RAPL1 KCNK3 ATP13A2 HK1 WEE1 MATN3 MFN1 RPS6KA5 VCL GABRA4 ADRA2A GCLM RELA CPLX3 ALG10 MOG DYNC1H1
NT5C1A RTP2 CDH7 GABARAP RAB3A HEXA CADPS2 MTDH BNIP3 MIR222 PDE1A LDB1 SPTBN1 CORO1C QPCT GADD45A TJP1 ZBTB18 TNFRSF10B SP4 GCN1 UNC13C UNC5A RIC8B UCN
RAP1B CARTPT MAP2K4 COQ8A PKN1 CACNA2D2 SYT4 C5AR1 EAPP SYNJ2 LIN54 NOS3 MAP3K13 CEP290 ATP2B3 TRPC5 HCN3 APBB1 ETV4 TLX3 CPN1 RHBDD1 DNAH14 DNAH12 ELANE
STRN4 RLN3 YWHAQ ANKHD1 AHSG CHI3L1 STRAP GRIN3A PREX2 VCAM1 RXFP3 LGI3 DNAJB1 ICAM5 ALOX5 ENDOG DTNA CEP120 HTR2C AFG3L2 KIF5A PAWR FGF14 RGS2 PCBP2
LEP ANKRD23 NTRK3 GABRA6 BBS4 ADK ANXA7 SARM1 DNM1L DNER PLEKHA1 S1PR2 EFNB1 RGS9 CLN8 CAMK2A KALRN MUSK BNIP3L METTL13 CHRM1 EFL1 DTNBP1 EGR3 SPIRE2
TMEM183A FHL3 PSMG1 SCRT1 BLZF1 KIRREL3 VGF ADRB2 KCNJ3 NTN4 IRX6 STRN DUSP11 NFATC4 ENTPD5 HRK DDX5 MEA1 CNIH2 CBS EFNA2 FAT1 SIRT5 CCN1 SLC25A12
GLI2 GRK3 MME GPR37 KIF3A SALL3 LRIT3 TRPV3 SMPD2 FKTN PDE1B MRPS7 BMP7 MYT1L ANGPT2 P2RY4 TNFRSF10C SCN4A RNASEH2A LOX PDGFA DRD3 GLRA1 PIK3CB HAPLN4
GAST SCARB1 NR3C2 ZFPM1 BCL2L12 C3AR1 RPE65 STK11 RND2 MXD4 GFPT2 MYCBP2 VSNL1 BEST1 COMT JAK1 OPTN KIF1A GRPR SPTBN2 SLC12A6 DBI FEZF1 NDFIP1 KCNQ5
CASK XRCC5 TRPC6 HGS MEGF10 GLI3 PLCG1 UNC5B DPYSL4 MYO7A ATAD3A CTXN1 MDGA1 DCTN2 NEDD4 OTP MFN2 PC NCSTN SPG7 PREP AQR OXT PRDM8 CYP46A1
GNAT3 CPLX4 FA2H SLC11A2 DNASE1L3 DUSP5 SLC24A4 SEMA4G ACTN2 DOCK7 ARF6 SLC26A11 PRKCI SHANK3 NDEL1 KCNB2 EPB41 COA8 TIMELESS AACS SCARB2 SH3RF1 DNAH9 REEP1 TCFL5
SOCS2 TAAR1 PTK2B ATXN7 NMNAT1 MOB4 GJB6 AKT2 CARD10 CNRIP1 PPM1F BEAN1 KCNJ6 TMPRSS5 ELL PTGDS USH2A SH3GL2 FGFR3 GDPD5 HAP1 GOT2 CTNNA2 MRGPRD SCN4B
IGFBP7 SLC22A3 PAX3 LEO1 ITGAM GABRA1 SEPHS1 NUCLEOLIN SEMA3D OPRK1 BEX2 IGLL5 HNRNPA1 PPP1R17 NTN3 CIC ATP2B1 OPA1 MAP2K1 MCL1 ADCY8 ABCA1 TTR MIR10B ADRA2C
S1PR1 AQP9 DNAH5 NSMF PRSS12 MT1E CAMSAP1 CST3 CHST15 NIPSNAP1 NALCN BEX1 SIX1 GNGT2 IGHV3-30 BAG1 SYT3 AQP1 IGFBP5 GLRA2 MMP24 AGAP2 SSBP3 PAH NPTX2
NSMAF PYGL SIRT6 RGS4 ARX NTSR1 HBA1 KCNK4 EPOR CD36 SCNN1A ANK2 ITPR2 PSEN2 ARHGEF28 GAS1 SCN3B DBX2 LAMA2 LHB GHSR GNA12 SNX14 COPA NEU1
IQGAP1 CFL1 JMJD6 NPAS1 WNT1 CST7 PPT1 KIF5C CX3CR1 COL18A1 GRIN3B TSC1 GFRA2 COX6A1 ING1 PYGB LRIG3 EEF2 RAX2 PYGM GPR88 STOM CX3CL1 LUZP6 PTK7
RAPSN NPAS4 EDN1 NCALD PACSIN1 RNF19A HSPB8 RAPGEF4 FDPS GPR176 GLG1 ADAM28 CSNK2A1 NANOG IL1RN NFKBIB TET3 RGS3 DRD4 NOP56 ANKRD2 KIF11 MX2 BICD2 UNC13A
GLUD1 SLC1A5 VAMP1 CTNS PDE6B CKB NOS2 SYNGAP1 APEH LIG4 RIPK4 ETS1 SON HSPB1 DEDD SOCS3 CRYZ GOT1 MLC1 ULK3 PLAAT5 SCRG1 ERVW-1 IL13RA2 CAMP
NAV1 LYN CADPS PLCB4 ITGA11 STARD6 AVPR2 APH1A SMC4 PHYH APLP1 CCR2 EPO HSPA5 KCNT2 FGFR4 PLXNA2 APOD RD3 KCNK5 NMNAT2 UGCG TAF1 TYR PDE6C
SETX KCNIP4 CNTNAP1 LGI2 GRIP1 FOXO1 PEBP1 MGAT5 PPY SORL1 RGS10 SLC25A18 PRMT1 SSTR2 TIAM1 SIRT7 CELSR2 UBB TEK SLC12A5 CHRNA7 GAL3ST1 RAD50 VAMP3 KIFAP3
BMP2 STX3 KDM1A SKOR1 VPS54 LRRTM2 AADAT SCN11A SIRT4 NRXN1 NR2E3 FNDC3B HSF2 FGF20 CDK5R1 BOC NID1 VCP SERPINE1 MC3R CPEB1 ADARB2 S100A5 CLTC MAGI2
TULP1 MEF2C ELP3 AGO1 FAP DARS1 MAP3K5 GATA2 MIR4315-2 MIR4315-1 INSR OXTR NPTXR RASD1 NPAS3 SLC29A1 INSRR BDKRB2 CTSA CDKN2D MEGF11 PCSK2 GEMIN8 PAK2 ACO2
CD68 PLA2G10 CCT7 EPHA3 HPRT1 TIGAR COIL TRPM7 CNTNAP2 HNRNPR MAPK10 FLNA FNTA DNAJC5 ADAR NOTCH4 DOHH ZDHHC8 NOTCH3 RPGRIP1 SPON1 SYNPO CLSTN3 SLC38A5 NDUFV2
UTRN EPHA7 PRKCH SLITRK1 CACNA1G CDH1 KCNJ16 PPFIA3 CHODL HBA2 ADCY1 KEAP1 SYNJ1 MRGPRX1 LRIG1 DNMT1 SLC5A7 CDK5R2 LEPR CCR3 CA12 HIC1 SEZ6 LMO4 PLCB2
TLR4 ALPL RHOT1 CADM3 TLE1 TNFRSF1B GRM3 GRID2IP IL2 GPER1 ALPG HNRNPC TGFB3 IDE F3 MCF2 MCHR1 KISS1R NMBR LHX9 MYO10 GUSB HRH3 PTPRF EDNRA
GNAT1 GPR3 MPZL1 INPPL1 ALDH5A1 SPTB MMP7 ANP32A FRS2 EMG1 ESRRG RASL10A CNGA1 PRKAR2B CRCP GDF7 TNFRSF12A GSR EVX1 PPFIA1 CXXC5 ATF6 PRF1 KMO SRSF9
OCLN PRKCG INCA1 FEZ1 PKD2L1 SLC6A3 CSN1S1 ARHGEF7 UNC13B CADM1 TP53INP1 HLA-E IMMT ESCO2 TEN1 PRDX3 PRKG1 TMSB10 BBS2 RYR3 ARHGEF9 CACNG2 SEMA3C LGALS8 PLA2G6
SYN2 FOXA2 PDE4DIP INSM1 SEPTIN5 SH3GL1 LBX1 SSTR1 CEMIP2 NPPA IRX5 LGALS3 ABI3BP GARS1 LDB3 HBEGF SLC29A4 SEMA6C PRKCA CTBS CYP27B1 MARK3 PER1 ST8SIA1 PLA2G2A
MAP4K4 POU3F1 LXN FAIM2 IGFBP3 RIOK2 OR6Y1 PAF1 CCL3 SEPTIN7 GPM6A RBFOX1 TGM2 NDUFA12 ATF1 RANBP3 SMAD2 KCNK18 GNB3 GYPC INSL5 PRDX6 KCNC3 CPT1C VIPR1
DNMT3A FBXO7 WNT3A DGKZ NHERF1 MMP21 ATIC WDR11 NECAB1 KLHL1 RIOK1 BAIAP2 UBE2K LIX1 CAV3 SMAD3 MC1R NPFF ALOX12 RUNX1 UMODL1 MAZ KIF21A PLEKHG4 RAMP1
LAMP1 TBXA2R CCR10 ERAP2 LYPLA1 SLC12A1 UBC UBE2S TTBK1 PFN1 B3GNT1 GPSM1 ADRB1 RHBDL1 MTMR10 PIK3C3 KIF20B RGS8 SERPINB1 SYT7 STOML3 PLP1 PML ANG HES6
FBLL1 LATS1 ARPC3 SLC16A3 ACTL6A MAP2K7 GLRX2 CCND2 RPS27A TRPM4 GSX1 SLC24A3 ACAN ADAM19 PACS1 MDGA2 RYR2 ATAD1 UNC80 SCN7A STK25 UCP2 RAB24 DGCR8 MYLK
FARP2 DCDC2 THAP1 AUTS2 ADORA3 TAC4 POMGNT1 AGPS ACD CPSF4 KCTD12 SCGB1D1 INPP4A TRIM17 ATP7A AATF THOP1 CAPN2 CDKL5 CSPG5 KIAA0319 SYT5 MMP28 IAPP QKI
GFRA3 CTNNA1 CP RNF138 NECTIN1 FGF4 GRIK2 DNAAF4 C4B CABP2 WNK2 ASPA NIPA1 TLR3 FXYD1 SIRT3 CDKN2B PPP4C HDC VEGFB POU3F4 OTUD7A POLDIP3 PRKAA2 ITGB1
NTNG2 CTNND2 NAV2 TGS1 LIN7C LRPAP1 RSU1 NPPC PTGER4 HUWE1 HLA-G LRRTM4 HMGCS1 ASIC4 SMPD1 SNAPIN KCNN2 RGPD3 CDH23 OR3A1 GPR12 IFT57 RPS3 TMEM11 VPS13A
SEMA7A AZU1 PTPRS EPB41L1 FGF13 CH25H RRN3 ADAP1 TWNK COBL SEMA5B SEMA6D AKR7A2 KIAA0319L CDR2 CC2D1B CLDN5 EBF3 ADGRG1 MED12 SFRP4 NQO1 ATP1A3 CALY ABHD6
CLOCK NRDC SSPOP MAP6 CCL5 LGI4 NDRG2 SIX4 FST PDC MIR133B KDM5C SPATS2L MMP12 FSCN2 WNT7A ERC1 PGF PTPRR ZNF345 TSC22D4 ELAVL1 MARK4 CABIN1 PEX1
PPP3CC TFAP2A CIITA BMP6 SLC38A2 ZCCHC12 CELF4 NT5C2 ZNF512B CRIM1 VAPB ZFYVE26 OPRL1 EPB41L2 HAND2 HK2 HYOU1 KCNH5 KCNH6 ALLC PDE4C CCRL2 RASD2 GPC1 PLA2G3
HNRNPDL LTA SYVN1 RUNX3 MAPK1 MBD1 SYN3 CYSLTR1 AHR LY6H HDAC1 MORF4 FRAT1 SLC10A4 SLC29A2 LHFPL5 FEN1 ADGRE2 PAX7 PQBP1 HOMER3 SPANXD MPP4 AGT RACK1
SRF FRMD5 HIP1 STAT5B PIEZO2 LAP3 NRG2 GDF11 PYY GBA1 ST13 SLC12A7 OR2W3 SLC30A1 CEMIP CD46 BMP8B GBX2 KCNH3 RPL10A NXNL2 LYST EMC10 FGF22 EEF1A1
FRMD3 IGBP1 DHH VPS35 C1QB FSCN1 PLCXD3 DLX6 HLA-A PRMT2 TLR2 EPHA2 RAP1GAP RAPGEF3 MIR210 TNK2 CTTN MN1 HDAC4 ESPN MYOD1 ST8SIA2 HDAC6 ATP2A3 EXOSC3
PCDH15 HEPACAM CREBZF HNRNPK LTF GNG13 HES3 NPHP4 NFIX PRCD EPS8 PRDX2 KLF8 TAF15 ZPR1 PLS3 HOXC6 MMP14 ECEL1 ICA1 RBM4 ARSA CNTN4 IQSEC2 PARP3
HAPLN1 ABCA2 RBM3 HSPA9 NEU3 SPP1 SLC6A6 CCND3 ITPKB FERMT2 NLRP1 IRX1 NEDD9 PRKAA1 SLC16A4 RGS14 RHOQ AP2B1 YIF1B ZSWIM5 CRHR2 CDK9 NPAS2 GNPTAB PBX3
MAPK8IP1 CD200 RPH3A UNC5D KCNJ8 MFSD8 HCFC1 CXCL1 SRGAP3 KDR GPR135 DRGX APTX SLC40A1 TNFRSF21 RAB11FIP4 TRIM37 RAB29 SUMO3 PCP4 SNTG2 LRIG2 PLCD1 HSP90B1 DHCR7
PHF21A CXCL3 UNC119 TNIP1 CYP4F22 MRGPRX2 RYK NOB1 ONECUT1 MMP11 RASGRF1 IL1R1 CHPF GAS6 AVIL PRMT5 SERPINA4 BCLAF1 CNTN1 RPA3 CXCR2 FOXD3 HMMR CREB3 SLC8A3
SNAP91 ROS1 SMAD4 CCL13 IGFBP2 DOK7 HTR4 OR4N4 MRTFA ALDH1L1 NCK1 KCNQ4 RAPGEF2 SPOCK1 BDKRB1 RALA ULK2 KCNK12 IL10 CACNA1D GTF2H2 TPP1 SOX5 IFNL2 GUK1
AGBL2 CPNE4 SUMO2 ADRA1D CNGB3 SPG11 BTBD10 DUOX1 CRTC1 BTNL2 KCNH1 ABLIM1 MYOG LIF MCM8 PROS1 SLC7A4 FOLH1 DHRS9 SHISA9 EFR3A IL4 RTN4RL2 RAB8B TRAK2
USP14 SNPH AIMP2 FFAR1 OCM GJC2 SHOX2 TIMP3 EGR4 FERD3L SEMG1 HBG2 PTGS1 CREB3L1 ACO1 GRK2 TNFRSF14 PER2 LINS1 SCO2 NOP53 SGCE LRP5 ECE2 SLC33A1
USH1C NPC1L1 NOCT TBX20 BAG3 NRXN2 ELP1 CHN1 MARCKSL1 PROK2 PCSK6 MRGPRX3 PCDHA1 STYK1 TENM1 BANF1 ALS2CL PSMA2 GNAO1 CLCA4 PRLH STX1B ERF ZNF503 RAP1GAP2
KISS1 TUBG2 LSM10 GDAP1 FRMPD2 ARHGAP26 ITGB5 CXCR3 TXNL1 FADD HEXB CD109 CA8 MRGPRE FGF5 PKD1 NOX4 BMPR2 SPTLC1 FBXW9 ATXN1L CD34 TAOK2 LIMK1 MLN
PPP1R15A HTRA1 GNRHR BRWD1 SDC2 PTOV1 GPR173 AP2M1 NFAT5 TRA2B NR2E1 GAS7 GDF2 SPRR1A PTH2 PKD1P6 SLC16A2 A4GALT PTH LIN7B CELF2 FXR2 GUCY1B2 MICU3 GUCY1A2
PPP1CA PRPH CABP4 LRRTM1 DPP7 PPEF1 HNRNPA2B1 SNN TUB NHLRC1 RIGI SLK PHEX GABRA5 CGA C7orf57 TRAK1 CCN3 HLA-DRB4 AP1M2 RCAN1 IFT122 FZD2 MED13 PALLD
BRDT FOXM1 PFN2 RGMA MKS1 INPP5A OSMR ENC1 DUSP6 IFNL1 IRF1 DCHS1 PLXNB1 DENR ADGRB2 CLCA2 FEV SIAH2 NEDD4L FCN3 OLFM2 KLF4 PITX2 HOXA2 HSPB3
PNPLA6 EBF4 DICER1 TSPAN5 CYP2J2 F8 GLE1 CSNK2A2 PABPC1 MX1 OGG1 FZD1 FXYD7 COL14A1 CRY1 TIAM2 TPSG1 GUCY2F ALG10B MYC CDC42BPG ADARB1 CHKA GLP1R H2BC21
NECAB3 OPN5 PNPO HCRTR1 PTGES SULT2A1 GJA8 VDAC1 PLCB3 DNAAF9 IFT88 LRRC3B GJA9 EPM2A NDE1 FMN1 CHST10 ATP5PF SNTG1 NDUFA9 CHRNE MEGF8 GSTP1 ADAM12 TFAM

Gene set: neuroblast
Any embryonic cell which develops into a nerve cell or neuron; an immature nerve cell. (BRENDA Tissue and Enzyme Source Ontology, BTO_0000930)
